Ciita (class II transactivator)
Mus musculus, RegNetwork

Targets (18):
- Cebpb (CCAAT/enhancer binding protein beta)
- Cebpg (CCAAT/enhancer binding protein gamma)
- Cited4 (Cbp/p300-interacting transactivator, with Glu/Asp-rich carboxy-terminal domain, 4)
- Creb1 (cAMP responsive element binding protein 1)
- Ewsr1 (Ewing sarcoma breakpoint region 1)
- Gmeb1 (glucocorticoid modulatory element binding protein 1)
- Hoxa2 (homeobox A2)
- Nfe2 (nuclear factor, erythroid derived 2)
- Nfya (nuclear transcription factor-Y alpha)
- Nfyb (nuclear transcription factor-Y beta)
- Nfyc (nuclear transcription factor-Y gamma)
- Rfx5 (regulatory factor X, 5 (influences HLA class II expression))
- Rfxank (regulatory factor X-associated ankyrin-containing protein)
- Rfxap (regulatory factor X-associated protein)
- Ssbp3 (single-stranded DNA binding protein 3)
- Ssbp4 (single stranded DNA binding protein 4)
- Stat1 (signal transducer and activator of transcription 1)
- Tcf3 (transcription factor 3)
